Organism: Homo sapiens
Source: singleCellBase
Tissue: Skin

Markers, PMID 30388455 (16):
- CD33 (CD33 molecule)
- CD14 (CD14 molecule)
- CSF3R (colony stimulating factor 3 receptor)
- CEACAM8 (CEA cell adhesion molecule 8)
- PECAM1 (platelet and endothelial cell adhesion molecule 1)
- ANPEP (alanyl aminopeptidase, membrane)
- FUT4 (fucosyltransferase 4)
- ITGAM (integrin subunit alpha M)
- FCGR1A (Fc gamma receptor Ia)
- CXCR1 (C-X-C motif chemokine receptor 1)
- ITGAX (integrin subunit alpha X)
- C5AR1 (complement C5a receptor 1)
- TLR2 (toll like receptor 2)
- SELL (selectin L)
- MME (membrane metalloendopeptidase)
- CXCR2 (C-X-C motif chemokine receptor 2)

Cell type: Neutrophils, Skin
Papers: A Cancer Cell Program Promotes T Cell Exclusion and Resistance to Checkpoint Blockade
